# denticle row 5

Organism: Drosophila melanogaster
Source: FlyBase phenotype annotations (phenotypic class, or the anatomical structure affected)

Fifth anterior-most denticle row of the ventral denticle belt.

Genes whose perturbation gives this phenotype (4):
- ci (cubitus interruptus): ci<Ce-2> PMID:10428032
- hh (hedgehog): hh<AC> PMID:10428032; hh<AC> (ectopic) PMID:12586063
- tsh (teashirt): tsh<2757R8> (increased number) PMID:15936749
- wg (wingless): wg<l-12> (ectopic) PMID:10693810

Identifier: FBbt:00005206
Parent terms: is a denticle row
